DG-75
Homo sapiens, Harmonizome dataset GDSC Cell Line Gene Expression Profiles

Set type: cell line
Association: gene-cell line associations by differential expression of gene across cell lines
Measurement: gene expression by microarray

High expression (229):
PRDM10, WHRN, RFPL3S, IGKC, PPP2R3B, PYHIN1, SNHG3, SETD1A, TFIP11, TERT, SHOC2, HSPA1B, FAM53B, FOLR2, TSGA10, PLCL2, MRPS27, PDE4A, EEF2, CYP26A1, NFATC1, CISD1, BCL2L11, UIMC1, RPS9,
IRF8, RPS8, PPP2R5C, ROBO4, KCNG2, TBL1Y, CDADC1, ALDH5A1, GUCA1B, EIF3G, RBM38, CELF1, GRHPR, COX4I1, KLRC4, RNGTT, CNR1, LRTOMT, GPLD1, RPL15, TBC1D1, PGGHG, TCF3, TNFRSF4, PRKAR2B,
OVGP1, TBX10, AICDA, MCM3AP, CLASRP, H2AC25, VCPIP1, PHB2, CCDC88A, MRPL4, GLRA2, DYM, RPL13A, OGT, HSPA6, EEF1B2, ADAM28, KLRC3, DDX54, DFFB, RASAL1, SLC9A5, KLRK1, BCL7A, LRRK1,
R3HDM1, ZBED1, CDK13, DDX3Y, DNAJB1, MSH4, TCL1B, KDM6B, SERP1, RELB, RPL36, GH1, CTRL, AOC3, NSUN6, CNDP2, MAST3, MAPK8IP3, ARL15, CSNK2A2, LOC399491, ANAPC5, IGHM, GOT2, ITIH4,
CD52, RCOR3, MEF2B, RALGPS2, UBE2G1, LHPP, HPS4, SGSM3, GGA2, CYP2E1, SSTR1, AGER, GMIP, CLEC4E, FOXK2, ZBTB48, ANKZF1, RPL5, UBA52, GH2, PMAIP1, TPST2, ST6GAL1, SERPINB9, CADPS,
MYO9A, EIF2AK3, RPL28, ORAI2, HCK, BACH2, SBNO1, ITFG2, IGHG1, PDCD4, ZNF107, TATDN2, RPL7A, MTRF1, POLR2J2, RFX3, NARS1, MBTD1, SLC25A38, RPS17, DCLRE1C, CCL16, BCL6, KDM4B, CASZ1,
GJB4, ASIC3, AMFR, SRP19, RPL11, AKAP13, VAMP1, SHMT2, CDK11B, RGS13, RPS27A, HDAC1, REXO4, RPL23, RPL3, RPL4, RPS13, SYMPK, VNN2, RPS16, KREMEN2, JCHAIN, SORL1, KLHL24, PDE6B,
KCNMB4, RPS29, FCHSD2, ATP9B, IGLV6-57, BLK, HNRNPC, PPP4R4, TCL6, RPS5, ERH, ZBTB17, UBAP2, FGR, ATP5F1A, EYA3, ATXN2L, AKAP8, CHRNE, IGHD, RPL35, CRYBB2, BICD2, TBPL1, LHX3,
KLHL2, CNTRL, PAPOLB, TRANK1, NOX3, STAT6, SEC61B, ICAM3, HSPA1A, AFF2, CSH2, CPEB3, ATOH1, CD72, PLCG2, ARHGAP45, ANKRD17, HAO1, SLC25A6, CDK14, CRYGD, SRSF11, ELL3, IMP4, FBXO41,
NOTCH4, SRA1, TERF2, LETMD1

Low expression (171):
SEMA4C, PPFIBP1, RIN2, ABCD3, LINS1, TYRO3, SEM1, GPR161, ZSCAN9, TRIM44, CTSL, SUCLA2, APEH, PTGES2, SHB, ENAH, APOL6, RHOBTB3, ENC1, DDX3X, CCDC91, ABCG4, GOLM1, DMXL2, SHTN1,
POGLUT2, MGST3, BPESC1, HSPG2, CRY1, TMEM14B, ITSN1, MLF1, TMEM132A, RCN1, CERS6, NDUFS8, STX17, DEK, LZTFL1, DYNLT1, MSH2, NKX3-1, CLU, EPS8, GPRASP3, GPHN, EXOSC7, CTSD, ADAMTS20,
TCEAL1, ANO10, TXNDC9, SOCS5, TSPAN9, CAPN2, CHAF1B, NAV2, ARSJ, CEBPZ, SEPTIN8, DNM1L, SNAP29, CALM2, BTD, RUSC2, CERK, HES1, SOX9, PCDH7, F3, ARL4C, SEMA4F, THBS1, AGAP1,
DCTN4, LRP5, ITGA6, EMP1, RAC1, LAMB2, HEXB, DYSF, LOC257152, PRKAG2, EXT2, FAM20B, PTK7, WDFY3, COPS7A, APPL2, CRYL1, DYNC2H1, PALLD, DOK1, CNIH4, PTPN12, NRIP1, PGRMC1, PTTG1IP,
TENT5A, GPD2, GAS2L1, ZMYND11, DLG5, HSBP1, KDELR1, PC, ZNF225, MARCHF2, HACD3, NEK4, ATXN7L1, H1-0, RGS7, FBXL8, CDC42BPA, TAX1BP3, NBL1, EFNA1, CISH, CD59, SETBP1, P4HA2, P3H4,
GNAL, PCSK1N, CRTC3, ARHGAP32, ZDHHC14, WASL, STAT3, ZNF219, FOXD1, PLCB4, PCCA, TTC23, SRC, DIXDC1, PTMS, FOS, GRB10, ARHGAP5, SMUG1, ITGA5, POU6F1, GAS6, RNF11, OSBPL1A, OSGEPL1,
GNAI1, PTPRG, DHRS7B, MAGI2, FER, RNF130, GPR63, CLOCK, YES1, ADCY6, TEX2, CTSF, COQ2, IGSF3, BLVRA, PLOD2, ADAM9, PEX13, ALS2CL, SEMA6A, SEPTIN10
